Transcription factor: ZBTB18 (zinc finger and BTB domain containing 18)
Species: Homo sapiens
Database: ChEA3 tissue library, osteoblast
Content: genes co-expressed with the factor in samples of this tissue

Co-expressed genes (299):
TDG, KIF5B, IREB2, PHTF2, PRMT9, MED14, MYH9, CBL, LSM11, POLR1F, CHUK, OSBPL11, SNX4, TAF5L, FAM199X, RC3H2, PUS7, STK39, C5orf24, WDFY1, HIPK1, ACTR2, SACS, SMC6, TET3,
CCNJ, AMMECR1, ETV6, FAM168B, TP53BP2, WNK3, PABPC4L, PLS3, ANKRD52, KIF1B, HEATR3, SEPTIN2, EIF4G2, SHOC2, SHTN1, CAP2, SMIM13, MTMR2, VCL, E2F3, RHOJ, ACTN1, YME1L1, DDX20, NREP,
ATXN1L, BTBD3, RBM24, KIF2A, OXSR1, OCRL, ARHGAP42, YWHAH, ARMC1, SPRTN, SMC5, PSME4, CRY1, ZBTB5, UBE3C, RANBP6, ZFP69B, ACTA2, MTCL2, CDK8, FERMT2, PTBP3, DHX33, YWHAG, PRRC2C,
NEU3, KLHL18, DICER1, PAK2, SGPL1, TRIM6, ZBED4, PCSK7, CDK6, CDC42SE2, JADE3, ARMCX5, TPM1, SLAIN2, STK38L, OTUD6B, LZTS1, DSP, ATP7B, ALKBH8, MBLAC2, TAGLN, TES, MFAP3, LUZP1,
SPARC, WRN, QKI, HNRNPR, AZIN1, TOP2B, PPP1R12A, PDPK1, LEPROTL1, PPP1R15B, PLEKHF2, MCU, MTMR9, PODXL2, SHLD2, ARCN1, FUBP3, CFL2, DDX21, CTD-2514C3.1, ZNF778, MAPK6, MTF2, NAA15, ENAH,
MSRB3, DIAPH3, ATP11C, BCLAF1, TASOR2, SMURF1, PCGF3, ACTR3, SEC23A, RNGTT, TRIM37, STX12, NAA25, CXorf38, MEF2C, TMEM131L, LASP1, ABCE1, FLNA, TPM4, SETD2, ANKRD40, POSTN, NEK3, NPTN,
DACT1, CILK1, SH3GLB1, SORT1, YOD1, CDV3, SS18L1, CAMSAP1, CUL5, EDIL3, TNKS2, OTUD4, CALM1, AGK, GCSAM, CDC73, ARSJ, UBE2J1, PDLIM5, CTNND1, TRAF6, UBP1, WDR1, TAF2, PDIK1L,
DNM1L, TRAF5, ZNF92, ZNF614, SMARCA1, IPPK, PHLDB2, ZBTB6, XPO4, SEPTIN5, AKT3, VAV3, RNF216, MAP3K1, LARP4, PPP4R1, CALM2, RSU1, ZNF518B, COL5A2, PAWR, KRT80, DYNC1H1, TRIM24, TNFAIP1,
MICAL2, SBDS, SOX11, PCDH1, SLMAP, TMEM108, STK26, NFYA, PTPRJ, CNOT6, SLC7A6, RP11-686D22.7, NKRF, USP14, SCAF11, CNN3, HEY1, SCYL2, CD2AP, AP1G1, ABCB10, FBXW11, STK38, USP47, CHSY3,
OSBPL9, ZKSCAN2, BLTP3A, DAAM1, TPM2, TANC1, SRSF10, ARMC8, STK32B, KCTD20, MAP3K7, LGMN, FUBP1, CCDC43, FAR1, AL022067.1, SEPTIN11, ING3, PRKAR2A, ADAM19, AMMECR1L, ZNF30, UBR3, USP13, GPR75,
WDR82, MIER3, CCDC88A, CDK5R1, PRKACB, MBNL1, SLC24A3, RINT1, LRP6, ZHX1, CELSR2, DCAF7, PARG, SEPTIN8, SRPK2, TFCP2, CDK15, ACER3, DLC1, TMEM117, WDCP, KIT, UHMK1, MYL9, GFI1,
AHCTF1, DUSP8, LRRC40, KRAS, SLC1A4, DHX29, MED1, HMG20A, PXDN, NCBP1, MEX3A, DUSP16, TUBB2A, SELENOI, LDB3, ANOS1, KCNQ4, SDC2, RGS4, MTMR6, PAQR3, SEC24D, MOB1B, MYB
